rno-miR-349
Rattus norvegicus, miRDB v6.0

Method: targets predicted by MirTarget, scored from 50 to 100; a score above 80 is most likely real

Predicted targets, score 80 to 90 (24):
Slc25a2, Tmem47, Mboat2, Tnpo3, Ccp110, Zc3h7b, Ppm1d, Csgalnact2, B4galt3, Xkr7, Ddx19b, Stxbp2, Rbm8a, Ddx55, Spata2, Sack1h, Arid3b, Clasp2, Zfp609, B3galt5, Sorcs2, Tlcd5, Ube3b, Smad2

Predicted targets, score 90 to 100 (6):
- Dynlt3 (dynein light chain Tctex-type 3)
- Gins3 (GINS complex subunit 3)
- Ybey (ybeY metalloendoribonuclease)
- Rasal2 (RAS protein activator like 2)
- Wnt8b (Wnt family member 8B)
- Zfp518a (zinc finger protein 518A)
